Pentaphenate
Homo sapiens, DSigDB

Evidence: text mining of abstracts

Genes named with it (10):
- SPINK1 (serine peptidase inhibitor Kazal type 1): PMID 21426365, 21295817, 24984465, 22863949, 21296122
- ATP8A2 (ATPase phospholipid transporting 8A2): PMID 20943253, 24642059, 20127076, 22338092, 24486881
- STATH (statherin): PMID 23928110, 24767967, 20129471, 24469714, 21813349, 22921483
- MPO (myeloperoxidase): PMID 20512655, 24630255, 20971547, 24555327, 21061144, 20618131
- PRCP (prolylcarboxypeptidase): PMID 22733606, 21470711, 20821482, 21076217, 22392229, 21839110
- SNRPB (small nuclear ribonucleoprotein polypeptides B and B1): PMID 23708850, 24402848, 22471210, 24555327, 21061144
- CDT1 (chromatin licensing and DNA replication factor 1): PMID 23265078, 24375866, 24375866, 24375866, 24375866, 22868905
- KRT6B (keratin 6B): PMID 21208638, 19959279, 24077568, 20384379, 22459059, 21478619
- PAH (phenylalanine hydroxylase): PMID 24244947, 22406020, 21741672, 22824077, 21647694
- FGA (fibrinogen alpha chain): PMID 22005758, 24767966, 20457028, 20111908, 21523653, 21813349
